nerve growth factor signaling pathway
Homo sapiens, miEAA, miRPathDB GO Biological process mature

microRNAs (1):
hsa-miR-203a-3p
